regulation of metaphase/anaphase transition of cell cycle
Homo sapiens, Harmonizome dataset GO Biological Process Annotations 2025

Any process that modulates the frequency, rate or extent of metaphase/anaphase transition of cell cycle. (Gene Ontology, GO_1902099)

Link: http://amigo.geneontology.org/amigo/term/GO:1902099
Set type: biological process
Association: gene-biological process associations from curated gene annotations
Measurement: association by literature curation

Genes (33):
- BCL7A (BAF chromatin remodeling complex subunit BCL7A)
- SMARCD1 (SWI/SNF related BAF chromatin remodeling complex subunit D1)
- PLK1 (polo like kinase 1)
- ARID2 (AT-rich interaction domain 2)
- ARID1A (AT-rich interaction domain 1A)
- CDC6 (cell division cycle 6)
- PBRM1 (polybromo 1)
- UBE2C (ubiquitin conjugating enzyme E2 C)
- BCL7B (BAF chromatin remodeling complex subunit BCL7B)
- DPF2 (double PHD fingers 2)
- SMARCB1 (SWI/SNF related BAF chromatin remodeling complex subunit B1)
- DPF1 (double PHD fingers 1)
- SMARCA2 (SWI/SNF related BAF chromatin remodeling complex subunit ATPase 2)
- CENPE (centromere protein E)
- MAP3K20 (mitogen-activated protein kinase kinase kinase 20)
- ACTL6A (actin like 6A)
- BRD7 (bromodomain containing 7)
- SMARCC1 (SWI/SNF related BAF chromatin remodeling complex subunit C1)
- SMARCC2 (SWI/SNF related BAF chromatin remodeling complex subunit C2)
- CDC23 (cell division cycle 23)
- DPF3 (double PHD fingers 3)
- RIOK2 (RIO kinase 2)
- POTEF (POTE ankyrin domain family member F)
- SMARCD3 (SWI/SNF related BAF chromatin remodeling complex subunit D3)
- SMARCE1 (SWI/SNF related BAF chromatin remodeling complex subunit E1)
- ARID1B (AT-rich interaction domain 1B)
- SMARCA4 (SWI/SNF related BAF chromatin remodeling complex subunit ATPase 4)
- HECW2 (HECT, C2 and WW domain containing E3 ubiquitin protein ligase 2)
- BCL7C (BAF chromatin remodeling complex subunit BCL7C)
- PHF10 (PHD finger protein 10)
- ACTL6B (actin like 6B)
- NEK6 (NIMA related kinase 6)
- SMARCD2 (SWI/SNF related BAF chromatin remodeling complex subunit D2)
